# MYL9

Organism: Homo sapiens
Source: miEAA, miRTarBase mature

microRNAs (14):
- hsa-miR-663a
- hsa-miR-6840-3p
- hsa-miR-7515
- hsa-miR-6782-5p
- hsa-miR-3179
- hsa-miR-4726-3p
- hsa-miR-223-3p
- hsa-miR-1915-3p
- hsa-miR-3936
- hsa-miR-3151-3p
- hsa-miR-6764-5p
- hsa-miR-6747-5p
- hsa-miR-3192-3p
- hsa-miR-6864-5p
